Organism: Homo sapiens
Source: Enrichr library Virus-Host PPI P-HIPSTer 2020
Set type: human proteins that interact, or are predicted to interact, with a virus or viral protein
Resource: http://phipster.org/

Genes (19):
ABCC1, TK1, CFTR, ITGA4, CTNNB1, YWHAH, TAP2, SFN, YWHAQ, SRC, YWHAG, YWHAZ, STAT1, YWHAB, YWHAE, STAT3, ABCC6, GRB2, VCP

Gene set: Yaba-like disease virus 121L protin (gene: 121L)
